Gene list: Congenital malrotation of intestine
Species: Homo sapiens
Database: Enrichr library DisGeNET
Set type: genes associated with a disease
Resource: https://www.disgenet.org

Genes (31):
- KLHL7 (kelch like family member 7)
- NPHP3 (nephrocystin 3)
- ASXL1 (ASXL transcriptional regulator 1)
- CFC1 (cryptic, EGF-CFC family member 1)
- CHST14 (carbohydrate sulfotransferase 14)
- MYH11 (myosin heavy chain 11)
- TGFB1 (transforming growth factor beta 1)
- ACTA2 (actin alpha 2, smooth muscle)
- MED12 (mediator complex subunit 12)
- CLMP (CXADR like cell adhesion molecule)
- AMER1 (APC membrane recruitment protein 1)
- RFX6 (regulatory factor X6)
- LBR (lamin B receptor)
- ARID1B (AT-rich interaction domain 1B)
- HDAC3 (histone deacetylase 3)
- MYLK (myosin light chain kinase)
- PORCN (porcupine O-acyltransferase)
- SIX1 (SIX homeobox 1)
- MMP21 (matrix metallopeptidase 21)
- KDM6A (lysine demethylase 6A)
- EYA1 (EYA transcriptional coactivator and phosphatase 1)
- FOXF1 (forkhead box F1)
- GPC3 (glypican 3)
- LMOD1 (leiomodin 1)
- FLNA (filamin A)
- MKS1 (MKS transition zone complex subunit 1)
- ACTG2 (actin gamma 2, smooth muscle)
- KMT2D (lysine methyltransferase 2D)
- SALL4 (spalt like transcription factor 4)
- GPC4 (glypican 4)
- DHCR7 (7-dehydrocholesterol reductase)
